Organism: Homo sapiens
Source: MSigDB 2026.2.Hs, GO biological process

Members (31):
- MIR133A1 (microRNA 133a-1)
- CHGA (chromogranin A)
- ADRB2 (adrenoceptor beta 2)
- MIR30E (microRNA 30e)
- ADRA1B (adrenoceptor alpha 1B)
- KCNQ1 (potassium voltage-gated channel subfamily Q member 1)
- AKAP13 (A-kinase anchoring protein 13)
- ADRA1D (adrenoceptor alpha 1D)
- GNAS (GNAS complex locus)
- ADCY9 (adenylate cyclase 9)
- LMBRD2 (LMBR1 domain containing 2)
- ATP2B4 (ATPase plasma membrane Ca2+ transporting 4)
- GNAI2 (G protein subunit alpha i2)
- RAPGEF2 (Rap guanine nucleotide exchange factor 2)
- MIR1-1 (microRNA 1-1)
- ZDHHC21 (zDHHC palmitoyltransferase 21)
- ADRA1A (adrenoceptor alpha 1A)
- PDE4D (phosphodiesterase 4D)
- ADRB1 (adrenoceptor beta 1)
- DRD5 (dopamine receptor D5)
- ADRB3 (adrenoceptor beta 3)
- GSK3A (glycogen synthase kinase 3 alpha)
- RGS2 (regulator of G protein signaling 2)
- GPR101 (G protein-coupled receptor 101)
- CRTC3 (CREB regulated transcription coactivator 3)
- ADRA2C (adrenoceptor alpha 2C)
- PDE4B (phosphodiesterase 4B)
- ADRA2A (adrenoceptor alpha 2A)
- DRD4 (dopamine receptor D4)
- ADRA2B (adrenoceptor alpha 2B)
- GPR88 (G protein-coupled receptor 88)

Gene list: GOBP_ADRENERGIC_RECEPTOR_SIGNALING_PATHWAY
adrenergic receptor signaling pathway
Exact source: GO:0071875
